Organism: Homo sapiens
Source: DSigDB
Evidence: text mining of abstracts

Genes named with it (5):
- SLC7A1 (solute carrier family 7 member 1): PMID 23876938, 24191625, 23914053, 21660820, 20686920, 24056931
- PALLD (palladin, cytoskeletal associated protein): PMID 22391049, 23312555, 22236566, 23437552, 24996321, 22041765
- AATF (apoptosis antagonizing transcription factor): PMID 23569971, 21658740, 20937517, 24553419, 22027349, 21410251
- ACHE (acetylcholinesterase (Yt blood group)): PMID 21805844, 20937517, 24919672, 23876938, 20390930, 20169407
- DDT (D-dopachrome tautomerase): PMID 23050856, 21370390, 21796958, 21575154, 23235810, 24886129

Compound: FENITROTHION
